Organism: Homo sapiens
Source: Enrichr library ARCHS4 Kinases Coexp
Set type: genes whose expression correlates most with the named gene across public RNA-seq samples
Resource: http://amp.pharm.mssm.edu/archs4

Genes (299):
TUBA4A, LEPROT, DRAP1, STXBP2, MFSD1, PTGS1, OST4, LMNA, VEGFC, WHAMMP2, SELP, RP11-578F21.9, RP11-544M22.13, UBE2F, RP11-1180F24.1, MFAP3L, PIGH, TP53TG3D, PF4V1, REXO2, EMP3, PRSS23, BEND2, XK, GSTA6P,
TPST2, FAM114A1, GFI1B, PF4, AGBL5, CORO1C, SLC39A13, SNAP23, TLN1, ABHD16A, AGPAT1, ARL6IP5, RPA1, PEAR1, UBXN11, MYADM, PGRMC1, CA2, APCDD1L, NCOA4, ARPC1B, PRUNE1, PPBP, TNFRSF12A, CAPN2,
S100A16, RRM2P3, CARD19, GPR55, GAS6, TUBB1, ITGB3, RSU1, SCFD2, PPIC, ANXA2, MYLK, ABHD4, PLIN3, CABP5, DAD1, TLR5, DAPK3, MYO1C, RAB37, UXS1, KIF2A, MYL9, XXBAC-BPG32J3.20, MYDGF,
TPM4, ACTN1, BMP6, TAGLN, PIP4P2, SFXN3, RGS6, RP3-370M22.8, PXDC1, TUBB6, FRMD3, GPX4, FKBP1A, ARPC5, TSPAN33, LIMS1, CALU, ITGB5, RPL23AP7, SH3BGRL3, LOXL1, ELK3, CMTM5, VCL, TMEM219,
CHMP6, DDX11L10, SCGB1C1, H3C10, DDX11L9, ELOVL1, PDZK1IP1, RAB32, DDX11L16, LAMTOR1, ZNF185, ANXA5, SMIM5, ATP6V0E1, MAP3K5, NT5C3A, NAT8B, LIMS3, RP11-142C4.4, CST2, GP9, HEXIM2, CCND3, PTCHD3P1, EGF,
MYL6, MPIG6B, CTTN, PLP2, SMOX, IFITM3, ELOVL7, CAPN11, LRRC32, ARPC4, THEM5, GP6, C12orf75, NCBP2L, TSPAN4, RAB27B, DAPP1, FERMT3, MXRA8, TRBV7-5, GP1BA, SPOCD1, AP2S1, AP2M1, IGFBP7,
CAV1, CAVIN2, TUBA8, PTP4A2P2, GNG11, MORC1, RAB1B, SPDYC, VSIG2, BCKDK, AQP10, MIR1199, ZYX, ETFA, FSTL1, NUTF2, PHLDA2, TMEM50A, DDX11L2, PTCRA, ITGB1, PTTG1IP, S100A4, MARCHF2, RHOC,
RGS18, AC093724.2, TMEM40, ITGA5, CETP, LY6G6F, CD151, ARHGAP18, EIF6, EHD2, FUCA2, PLOD1, FRMD6, KIF28P, CTD-3214H19.16, CAVIN3, DDX11L1, TWF2, PRKAR2B, DAP, CXCR2P1, ZC3HAV1, SCGB1C2, LTBP1, MINDY1,
OAZ1, EHD3, FO538757.2, PTPN18, TM6SF1, ANO6, DYNLRB1, RUFY1, DERA, FAXDC2, TRIM40, ITGA2B, ARF1, LGALS1, TAF10, MAX, CDC42EP2, PDLIM7, RNH1, TGFB1I1, IKBKG, CLIC1, SMPD4P1, SERPINH1, CD99,
GAS2L1, SMIM3, ABLIM3, CAV2, MMD, RP11-142C4.5, LGALS12, POLR2E, H2AC6, ARMCX6, MOB3C, E2F6P4, PPBPP2, ALOX12, ESAM, CST4, TPP1, MYZAP, AKAP19, F13A1, TAX1BP3, GPX1, GASK1A, BCAP31, ADAM9,
NUCB1, CLEC1B, RAB34, CTDSPL, TREML3P, ARHGAP6, CPNE5, RRAS, SLC10A3, MLH3, CFL1, ENKUR, CTSA, TMEM140, MAP3K7CL, CATSPER1, GSTO1, VN1R110P, ACRBP, SLA2, RHOA, ACTB, TAGLN2, LSM1, PDLIM1,
SH3BGRL2, MYL12A, SPARC, CYB5R3, GGTA1P, WIPI1, CFAP161, CAPZB, PARVA, PIP4K2A, RAB31, MGLL, GET3, NT5E, RGS10, WDR1, CAVIN1, LOXL2, AC093616.4, TRAPPC1, GRAP2, DAB2, UBL4A, SRPX

Gene list: ILK human kinase ARCHS4 coexpression
